Gene set: regulation of bile acid biosynthetic process
Species: Homo sapiens
Database: Harmonizome dataset GO Biological Process Annotations 2025
Description: Any process that modulates the frequency, rate or extent of the chemical reactions and pathways resulting in the formation of bile acids. (Gene Ontology, GO_0070857)
Link: http://amigo.geneontology.org/amigo/term/GO:0070857
Set type: biological process
Association: gene-biological process associations from curated gene annotations
Measurement: association by literature curation

Genes (10):
- CD163L1 (CD163 molecule like 1)
- CES1 (carboxylesterase 1)
- CYP7A1 (cytochrome P450 family 7 subfamily A member 1)
- FGF19 (fibroblast growth factor 19)
- FGFR4 (fibroblast growth factor receptor 4)
- NR1D1 (nuclear receptor subfamily 1 group D member 1)
- NR1H4 (nuclear receptor subfamily 1 group H member 4)
- PROX1 (prospero homeobox 1)
- SIRT1 (sirtuin 1)
- STARD4 (StAR related lipid transfer domain containing 4)
